Organism: Homo sapiens
Source: Harmonizome dataset GWASdb SNP-Phenotype Associations
Set type: phenotype
Association: gene-phenotype associations by manual GWAS curation
Measurement: genetic association by data aggregation from genome-wide association and other genetic association studies

Genes (27):
- GPC6 (glypican 6)
- NKAIN2 (sodium/potassium transporting ATPase interacting 2)
- MDGA2 (MAM domain containing glycosylphosphatidylinositol anchor 2)
- PDE4D (phosphodiesterase 4D)
- PTN (pleiotrophin)
- FLJ45872
- NXPH1 (neurexophilin 1)
- TMPRSS9 (transmembrane serine protease 9)
- GRIN2B (glutamate ionotropic receptor NMDA type subunit 2B)
- SGCA (sarcoglycan alpha)
- PRICKLE2 (prickle planar cell polarity protein 2)
- STX8 (syntaxin 8)
- CACNB4 (calcium voltage-gated channel auxiliary subunit beta 4)
- RFX8 (regulatory factor X8)
- IFIH1 (interferon induced with helicase C domain 1)
- AATF (apoptosis antagonizing transcription factor)
- SNTG1 (syntrophin gamma 1)
- DSP (desmoplakin)
- PCMTD1 (protein-L-isoaspartate (D-aspartate) O-methyltransferase domain containing 1)
- PXDNL (peroxidasin like)
- CNBD1 (cyclic nucleotide binding domain containing 1)
- TRIM67 (tripartite motif containing 67)
- DAB1 (DAB adaptor protein 1)
- ADAM18 (ADAM metallopeptidase domain 18)
- CSMD1 (CUB and Sushi multiple domains 1)
- CASS4 (Cas scaffold protein family member 4)
- TCF4 (transcription factor 4)

Gene set: decreased corneal thickness
A decreased anteroposterior thickness of the cornea. (Human Phenotype Ontology, HP_0100689)
Link: http://jjwanglab.org/gwasdb/gwasdb2/gwasdb2/go_trait/HP:0100689
